Enterobacteria phage phiX174 isolate Sanger: curated Gene Ontology annotations
Source: UniProt-GOA
Evidence codes: IDA direct assay; IGI genetic interaction; IMP mutant phenotype; IPI physical interaction

identical protein binding (molecular function, GO:0042802)
- H (Minor spike protein H): enables, IPI with UniProtKB:P03646 PMID:24336205

lipopolysaccharide-mediated virion attachment to host cell (biological process, GO:0039638)
- H: involved in, IMP PMID:1094682

rolling circle single-stranded viral DNA replication (biological process, GO:0039684)
- A (Replication-associated protein A): involved in, IDA PMID:2972712

symbiont-mediated suppression of host peptidoglycan biosynthetic process (biological process, GO:0039635)
- E (Lysis protein E): involved in, IDA PMID:11078734; involved in, IGI with UniProtKB:P0A6W3 PMID:10760296

viral release from host cell by cytolysis (biological process, GO:0044659)
- E: involved in, IDA PMID:10760296; involved in, IMP PMID:22742425

viral release via suppression of host peptidoglycan biosynthetic process (biological process, GO:0039640)
- E: involved in, IDA PMID:11078734; involved in, IDA PMID:37440661

viral scaffold assembly and maintenance (biological process, GO:0046807)
- B (Internal scaffolding protein B): involved in, IDA PMID:12473449

T=1 icosahedral viral capsid (cellular component, GO:0039615)
- F (Capsid protein F): located in, IDA PMID:11991963; located in, IDA PMID:8158636; located in, IDA PMID:1370343

viral scaffold (cellular component, GO:0046806)
- B: part of, IDA PMID:9305849
